WBP2
Homo sapiens, miEAA, NPInter precursor

microRNAs (3):
hsa-mir-196a-2 hsa-mir-148a hsa-mir-148b
